# cataract 39 multiple types

Organism: Rattus norvegicus
Source: Rat Genome Database disease ontology annotations
Evidence codes: ISO sequence orthology; ISS sequence or structural similarity

A cataract that has material basis in heterozygous mutation in the CRYGB gene on chromosome 2q34.

Genes annotated directly (1):
- Crygb (crystallin, gamma B): ISO from OMIM; ISS from MouseDO

Identifier: DOID:0110236
Synonyms: autosomal dominant cataract 39 multiple types; autosomal dominant cataract, multiple types 2; CTRCT39
Parent terms: is a autosomal dominant disease; is a cataract
